TGF-beta signaling pathway
Caenorhabditis elegans, WormEnrichr library KEGG 2019

Set type: genes taking part in a curated pathway

Genes (41):
drag-1, mpk-1, skr-19, skr-9, daf-4, sma-2, lin-35, skr-6, skr-12, let-92, skr-15, skr-8, sma-3, skr-7, sma-4, skr-20, daf-3, rbx-1, skr-3, skr-10, skr-13, skr-5, rho-1, cul-6, skr-16,
skr-4, efl-1, skr-18, dbl-1, skr-21, cul-1, skr-14, let-502, paa-1, sma-6, R04A9.7, skr-2, rsks-1, cbp-1, skr-1, skr-17
